Set: Young-onset Parkinson disease ORPHA:2828
Species: Homo sapiens
Database: Enrichr library Orphanet Augmented 2021
Set type: genes associated with a disease
Resource: http://www.orphadata.org/

Genes (111):
TCEAL6, NACAD, CLCN4, STXBP1, ZYG11B, CLVS2, SYNJ1, RTN1, DOCK4, SEZ6L, MAP6, GAP43, NAPB, SPOCK3, ATL1, NAP1L3, SNCA, PLPPR4, DUSP26, C11orf87, RGS7, PARK7, PODXL, KIDINS220, SYT11,
DGKI, QKI, CD99L2, KCTD16, FAM131B, TMCC2, NCAM1, FMN2, FRMPD4, CNRIP1, SNAP91, TTBK2, GLRB, VSTM2B, CHN1, APC, PJA2, DYNC1I1, MAP1A, GRIA2, MRAS, PRKN, SERINC1, AKT3, KIF1B,
CDK14, VPS13C, MYO5A, FAIM2, UCHL1, NKAIN2, CADM2, NEFM, DNAJC6, JAM3, TRIM23, RAB6B, PINK1, NBEA, DPYSL2, PAFAH1B1, GUCY1B1, FHL1, SPOCK1, DNM3, MMD2, CDH20, OPCML, MTURN, NSG2,
WDR47, SNAP25, MICU3, SPHKAP, TCEAL5, CLASP2, TTLL7, PHF24, SH3GL2, RTN3, RTN4, SCN2A, RAB3C, NLGN1, CORO2B, KIFAP3, HTRA2, LRCH2, RUFY3, ADGRB3, ADAM23, KIF3C, PREPL, BAALC, DCLK2,
TCEAL7, AMPH, CADM3, TMOD2, SYN2, AQP4, SGIP1, PURG, SNCB, ASTN1, LRRK2
